Organism: Xenopus tropicalis
Source: Gene Ontology annotations
Aspect: biological process
Evidence codes: IBA biological aspect of ancestor; ISS sequence or structural similarity

Genes annotated directly (2):
- des (desmin, gene 1): involved in, IBA
- fmr1 (fragile X messenger ribonucleoprotein 1): acts upstream of or within, ISS

Further genes annotated to more specific terms (20):
myog myl11 myf6 dmd.3 actn1 klhl40 popdc3 myod1 mstn.2 myf5 mstn selenon msc popdc2 foxp2 megf10 dag1 popdc1 tcf21 myorg

GO term: skeletal muscle organ development
The progression of a skeletal muscle organ over time from its initial formation to its mature state. A skeletal muscle organ includes the skeletal muscle tissue and its associated connective tissue.
Identifier: GO:0060538
Parent terms: is a muscle organ development
Child terms with annotated genes: skeletal muscle tissue development (19); muscle attachment (1)
